Gene list: apical protein localization (GO:0045176)
Species: Caenorhabditis elegans
Database: WormEnrichr library GO Biological Process 2018
Set type: genes annotated to a Gene Ontology biological process

Genes (10):
soap-1 sel-12 unc-101 apg-1 rab-5 aps-1 sel-2 wts-1 apm-1 chc-1
